Organism: Sus scrofa
Source: Gene Ontology annotations
Aspect: cellular component
Evidence codes: IBA biological aspect of ancestor; IEA electronic annotation

Genes annotated directly (1):
- USH1G (USH1 protein network component sans): is active in, IBA | located in, IEA

Genes annotated directly: located in, IEA (6):
- PEX6 (peroxisomal biogenesis factor 6)
- RP1
- SDCCAG8 (SHH signaling and ciliogenesis regulator SDCCAG8)
- CFAP410 (cilia and flagella associated protein 410)
- ATP1A4 (ATPase Na+/K+ transporting subunit alpha 4)
- IFT52 (intraflagellar transport 52)

Further genes annotated to more specific terms (72):
ABCA4, ANK3, ARL3, ARR3, CDHR1, CEP250, CERKL, CETN2, CETN3, CIB2, CNGB1, CNGB3, CRB1, DCLK2, FAM161A, GNA11, GNAQ, GNAT1, GNAT2, GNAT3, GRK1, GRK7, GUCA1A, GUCA1B, GUCY2D,
IFT20, IFT57, IMPG1, IQCB1, LCA5, LOC102166225, LYAR, MAGI2, MAP1A, MAP1B, MYO3B, MYO7A, MYRIP, OCRL, OPN1SW, OPN5, PCARE, PCDH15, PDC, PDE6A, PDE6B, PDE6C, PDE6G, PDE6H, PIP4K2A,
PRCD, PROM1, PRPH2, PTGS1, RAB27A, RD3, RGS9BP, RHO, ROM1, RPGRIP1, RPGRIP1L, SAG, SLC24A1, SLC24A4, SPATA7, SPTBN5, TBCC, TOPORS, TSGA10IP, VCAN, WDR19, WHRN

GO term: photoreceptor cell cilium
A specialised 9+0 non-motile cilium found in photoreceptor cells. A ciliary transition zone called 'photoreceptor connecting cilium' links the photoreceptor outer segment to the inner segment.
Identifier: GO:0097733
Synonyms: photoreceptor cilium
Parent terms: is a neuron projection; is a 9+0 non-motile cilium
Child terms with annotated genes: photoreceptor outer segment (62); photoreceptor connecting cilium (25)
